Organism: Homo sapiens
Source: Enrichr library Descartes Cell Types and Tissue 2021
Set type: marker genes of a cell type
Resource: https://descartes.brotmanbaty.org/bbi/human-gene-expression-during-development/

Genes (149):
ABCA8, ACADL, ACSBG1, ADAMTS12, ADRA1D, AGTR1, ALDH1L1, ALDH1L1-AS2, AQP4, ARMC3, ATP1A4, BBOX1, BLID, BTBD17, CA12, CABCOCO1, CASQ1, CCDC102B, CCDC140, CCDC169, CCDC198, CD38, CFAP107, CFAP210, CFAP300,
CFAP52, CFAP54, CFAP73, CLU, COL22A1, COL2A1, CRB2, CTNNA3, CYP26A1, CYP26B1, CYP26C1, CYP4F35P, DAW1, DAZL, DNAH7, DTHD1, EFHC2, EGFR, ENKUR, FAM181A-AS1, FAM216B, FAM81B, FGF10, FHIP1A, FOXB1,
FOXJ1, FREM1, FRMPD2, FST, FZD10, GBX2, GDF10, GDPD2, GFAP, GJB2, GJB6, GLI1, GLP1R, HHIP, ID4, IL33, IL5RA, IRX3, IRX5, KIRREL2, LCAT, LGR6, LINC00402, LINC00446, LINC00595,
LINC00856, LINC00939, LIPG, LRIG1, LRP4, LRRC10B, LRRC9, LRTM1, MAP3K19, MARVELD3, MEGF10, MGST1, MIR548AH, MIR7162, MKX, MLC1, MLIP, MS4A8, MSTN, MTTP, NALCN-AS1, NCKAP5-IT1, NOG, NPHP1, NPY,
NTS, OBI1-AS1, OPRK1, OR51E2, OTOG, PAX3, PAX7, PI15, PIK3C2G, PIRAT1, PIRT, PPP1R42, PRDM16, PRSS35, PTF1A, PTGFR, RAMP3, RASGRP1, RGS20, RMDN2-AS1, RNGTTP1, RNU6-1331P, RNU6-585P, RNY1P5, RPE65,
RPL31P54, SERPINI2, SLC4A4, SLC6A20, SLITRK6, SNORA80E, SNORD44, SNX31, SOHLH2, STK33, STMND1, TEKT1, TENT5A, TMEM221, TNC, TNFRSF11B, TSHR, USH1C, VCAM1, VWA3A, WARS2-IT1, WDR49, WNT9B, ZNF863P

Gene set: Astrocytes in Cerebellum
